# familial combined hyperlipidemia

Organism: Saccharomyces cerevisiae S288C
Source: Alliance of Genome Resources disease annotations
Evidence codes: IEA electronic annotation

A type of familial lipid metabolism disorder characterized by a variable pattern of elevated plasma CHOLESTEROL and/or TRIGLYCERIDES. Multiple genes on different chromosomes may be involved, such as the major late transcription factor (UPSTREAM STIMULATORY FACTORS) on CHROMOSOME 1.

Associated genes (3):
- HMS1 (Hms1p): implicated via orthology, IEA based on USF1 (Hsa)
- PHO8 (alkaline phosphatase PHO8): marker via orthology, IEA based on ALPL (Hsa)
- TYE7 (Tye7p): implicated via orthology, IEA based on USF1 (Hsa)

Identifier: DOID:13809
Synonyms: familial combined hyperlipidemias; familial multiple lipoprotein-type hyperlipidemia; FCHL; hyperbetalipoproteinemia with prebetalipoproteinemia; HYPERLIPIDEMIA, FAMILIAL COMBINED, LPL RELATED; mixed hyperlipidaemia
Parent terms: is a familial hyperlipidemia
